Disease: Mycosis fungoides/Sezary syndrome NOS
Species: Homo sapiens
Database: DisGeNET, all sources
UMLS: C0862196
Class: Neoplastic Process

Score below 0.1, mostly text-mined (36):
- TNFRSF8 (TNF receptor superfamily member 8)
- CDKN2A (cyclin dependent kinase inhibitor 2A)
- CDKN2B (cyclin dependent kinase inhibitor 2B)
- CCR4 (C-C motif chemokine receptor 4)
- KIR3DL2 (killer cell immunoglobulin like receptor, three Ig domains and long cytoplasmic tail 2)
- H3P10 (H3 histone pseudogene 10)
- PARP1 (poly(ADP-ribose) polymerase 1)
- FAS (Fas cell surface death receptor)
- BMI1 (BMI1 proto-oncogene, polycomb ring finger)
- SERPINH1 (serpin family H member 1)
- CCR3 (C-C motif chemokine receptor 3)
- CCR10 (C-C motif chemokine receptor 10)
- IL2 (interleukin 2)
- IL2RA (interleukin 2 receptor subunit alpha)
- IL15 (interleukin 15)
- TNFRSF9 (TNF receptor superfamily member 9)
- IL17A (interleukin 17A)
- ISG20 (interferon stimulated exonuclease gene 20)
- PLCG1 (phospholipase C gamma 1)
- TRBV20OR9-2 (T cell receptor beta variable 20/OR9-2 (non-functional))
- TNFRSF1B (TNF receptor superfamily member 1B)
- VEGFA (vascular endothelial growth factor A)
- TCL1A (TCL1 family AKT coactivator A)
- TNFSF9 (TNF superfamily member 9)
- TCL1B (TCL1 family AKT coactivator B)
- TOX (thymocyte selection associated high mobility group box)
- MRPL28 (mitochondrial ribosomal protein L28)
- SUB1 (SUB1 regulator of transcription)
- IL37 (interleukin 37)
- NXT1 (nuclear transport factor 2 like export factor 1)
- IL36G (interleukin 36 gamma)
- TSPYL2 (TSPY like 2)
- PLVAP (plasmalemma vesicle associated protein)
- IL31 (interleukin 31)
- COMMD3-BMI1 (COMMD3-BMI1 readthrough)
- H3P9 (H3 histone pseudogene 9)
